Set: XMD11-85h
Species: Homo sapiens
Database: KEA3, KinomeScan library
Content: kinases bound by a drug in KINOMEscan assays

Kinases bound (10):
BRSK2 FLT4 KPCD MARK4 MERTK PIP5K1A PLK1 RET SRPK1 STK33
